Organism: Saccharomyces cerevisiae S288C
Source: Alliance of Genome Resources disease annotations
Evidence codes: IEA electronic annotation

Associated genes (1):
- CCC2 (Cu(2+)-transporting P-type ATPase CCC2): implicated via orthology, IEA based on ATP7 (Dme), ATP7A (Hsa)

Further genes annotated to more specific terms (27):
- MAM3 (Mam3p)
- CCH1 (calcium channel protein CCH1)
- VPS70 (putative zinc metalloprotease)
- HMG2 (hydroxymethylglutaryl-CoA reductase (NADPH) HMG2)
- HMX1 (Hmx1p)
- KAE1 (tRNA N6-adenosine threonylcarbamoyltransferase)
- GPA2 (guanine nucleotide-binding protein subunit alpha)
- GPA1 (guanine nucleotide-binding protein subunit alpha)
- HMG1 (hydroxymethylglutaryl-CoA reductase (NADPH) HMG1)
- UBA4 (Uba4p)
- GTR2 (Gtr2p)
- TUB2 (beta-tubulin)
- TRE2 (putative zinc metalloprotease)
- COT1 (metal cation transporter COT1)
- CTR2 (low-affinity Cu transporter)
- HEM1 (5-aminolevulinate synthase)
- CTR3 (high-affinity Cu transporter CTR3)
- RGD2 (GTPase-activating protein RGD2)
- CTR1 (high-affinity Cu transporter CTR1)
- HEM2 (porphobilinogen synthase HEM2)
- NRK1 (ribosylnicotinamide kinase)
- GEF1 (Gef1p)
- TRE1 (Tre1p)
- ZRC1 (Zn(2+) transporter ZRC1)
- PHO8 (alkaline phosphatase PHO8)
- TLG2 (t-SNARE syntaxin TLG2)
- ALR1 (Mg(2+) transporter ALR1)

Disease: metal metabolism disorder
An inherited metabolic disorder that involves metabolic disturbances in the processing or distribution of dietary minerals.
Identifier: DOID:896
Synonyms: inborn metal metabolism disorder; Metal Metabolism, Inborn Error; Metal Metabolism, Inborn Errors
Parent terms: is a inherited metabolic disorder
Child terms with annotated genes: primary hypomagnesemia (4); hypermanganesemia with dystonia (2); autosomal dominant hypocalcemia (2); molybdenum cofactor deficiency (2); occipital horn syndrome (1); familial periodic paralysis (2); hypophosphatasia (1); Menkes disease (2); hemochromatosis (6); pseudohypoparathyroidism (1); Wilson disease (5); Hyperzincemia and Hypercalprotectinemia (1); Familial Hypophosphatemia (1)
